Organism: Homo sapiens
Source: Harmonizome dataset GO Molecular Function Annotations 2015
Set type: molecular function

Genes (16):
- FKBP10 (FKBP prolyl isomerase 10)
- FKBP11 (FKBP prolyl isomerase 11)
- FKBP14 (FKBP prolyl isomerase 14)
- FKBP1A (FKBP prolyl isomerase 1A)
- FKBP1B (FKBP prolyl isomerase 1B)
- FKBP2 (FKBP prolyl isomerase 2)
- FKBP3 (FKBP prolyl isomerase 3)
- FKBP4 (FKBP prolyl isomerase 4)
- FKBP5 (FKBP prolyl isomerase 5)
- FKBP6 (FKBP prolyl isomerase family member 6 (inactive))
- FKBP7 (FKBP prolyl isomerase 7)
- FKBP8 (FKBP prolyl isomerase 8)
- FKBP9 (FKBP prolyl isomerase 9)
- FKBPL (FKBP prolyl isomerase like)
- NFATC1 (nuclear factor of activated T cells 1)
- TTC9B (tetratricopeptide repeat domain 9B)

Gene set: macrolide binding
Interacting selectively and non-covalently with a macrolide, any of a large group of structurally related antibiotics produced by Streptomyces species. (Gene Ontology, GO_0005527)
Link: http://amigo.geneontology.org/amigo/term/GO:0005527
